Organism: Danio rerio
Source: Gene Ontology annotations
Aspect: biological process
Evidence codes: IMP mutant phenotype

Genes annotated directly (1):
- cetn4 (centrin 4): acts upstream of or within, IMP PMID:19766571

GO term: interkinetic nuclear migration
The movement of the nucleus of the ventricular zone cell between the apical and the basal zone surfaces. Mitosis occurs when the nucleus is near the apical surface, that is, the lumen of the ventricle.
Identifier: GO:0022027
Parent terms: is a nuclear migration; part of cell proliferation in forebrain
